Coronary heart disease
Homo sapiens, DisGeNET, all sources

UMLS: C0010068
Class: Disease or Syndrome

Score 0.3 or more (28):
APOE, APOB, LDLR, LPA, MTHFR, PLA2G7, HNF1A, TCF7L2, ZC3HC1, ABCG5, DNAH11, CD36, CX3CR1, ACE, LPL, MMP3, PON1, MRAS, IRS1, VKORC1, CCDC92, ESR2, PLAU, EDN1, MMP9,
CCL2, MACO1, MIR17HG

Score 0.1 to 0.3 (271):
CCR5, CD40LG, MIF, ABCA1, ABO, ALDH2, CETP, KCNJ8, LIPC, LOX, ABCC9, PHACTR1, PCSK9, CDKN2B-AS1, ALOX5, HMGCR, IL6R, TCF21, SCARB1, PLPP3, ADAMTS7, PECAM1, LIPA, FADS1, SLC22A3,
LPAL2, COL4A2, FADS2, NR1H3, JCAD, MIA3, AR, SMAD3, ZPR1, SH2B3, ADTRP, CYP17A1, CELSR2, SMARCA4, ABCG8, FTO, ZFHX3, GALNT2, GCKR, BRAP, PROCR, MTHFD1L, UBE2Z, KCTD10, ATP2B1,
FLT1, KCNJ11, ALDH1A2, ANKS1A, CNNM2, WDR12, SVEP1, HHIPL1, ABL1, AGER, AGT, AGTR1, ALB, APOA1, APOA4, APOC3, BDNF, BTD, CACNB2, CAD, CD14, CDKN2A, CDKN2B, CFTR, CHRNA3,
CHRNB4, COL11A2, CR1L, CRP, CSK, CST3, NKX2-5, CYBA, CYP2C19, CYP21A2, DNM2, ESR1, MECOM, F2, FHIT, GABBR1, GABRB1, GATA4, GSTM1, GSTT1, HFE, HLA-A, HMOX1, HNF4A, HP,
ICAM1, IL1B, IL1RN, IL6, CXCL8, IL10, IL17A, IL18, ITGB3, ITPK1, ITPR3, KCNQ1, LEP, LTA, MEF2A, MMP1, MMP2, MPO, MTR, MTRR, MYL2, PPP1R12B, NFKB1, NOS3, NOTCH2,
OLR1, TNFRSF11B, SERPINE1, SERPINA5, PLA2G1B, PLA2G2A, PLCG1, PON2, PPARA, PPARG, PTGS2, REN, SORT1, ATXN2, CXCL12, SELE, SELP, SHBG, SKIC2, SLC22A1, TGFB1, THBD, TLR4, TSPAN8, TNF,
TP53BP1, TRIO, VDR, VEGFA, VWF, ZNF165, SLC30A3, PLA2G6, CMAHP, BAZ1B, KL, ADIPOQ, LIPG, KIAA0319, SLC17A4, CERT1, RAD50, NUTF2, HCG9, BTN3A3, BTN2A2, TOMM40, IGF2BP2, SLC17A3, HCP5,
TRAFD1, MORF4L1, FILIP1L, RPH3A, SMG6, CUX2, SIK3, SIRT1, HPGDS, ANGPTL3, GRHL1, POLR1H, ANGPTL4, POLK, GALNT7, SEMA5B, CDKAL1, DUS2, ULK4, CHDH, STK32B, MAML3, ZCCHC8, CARMIL1, POLR3B,
RNF130, BCAP29, RETN, SLC12A9, SUGP1, THADA, PCIF1, GPSM3, SLC39A8, DPEP2, DPEP3, ZSCAN31, P2RY12, TMEM231, NAA25, ACAD10, POLR1HASP, DIAPH3, NLRC5, CMSS1, SRRM4, FNDC1, FRMD5, DNAJC5B, CHRDL1,
FAM114A1, PLCD3, KIF12, GLCCI1, KLHL29, SCAND3, APOA5, ZNF831, MUCL3, ASZ1, PLEKHA7, GLT1D1, GCOM1, HJV, TTC39B, SLC30A8, CABCOCO1, KIF6, JAZF1, TTC41P, HLA-DPA3, HECTD4, HNF1A-AS1, HLA-V, LHFPL3,
UBE2Q2P1, SFTA2, COL11A2P1, TOMM5, MIR126, MIR146A, HCG18, HCG17, CATSPER2P1, DHFRP2, ZSCAN16-AS1, LINC00240, ADAMTS9-AS2, TARID, LINC01016, MYZAP, LIPC-AS1, TSBP1-AS1, LINC01339, LINC02463, MECOM-AS1

Score below 0.1, mostly text-mined (1275):
ALOX5AP, F7, FGB, CFH, IL1A, PCYT1A, PLG, GDF15, NPC1L1, TBX20, MIR155, CYP1A1, DECR1, F5, HSPD1, IFNG, ITGA2B, KDR, MOK, CCL5, TBX5, USF1, TRIB1, CITED2, OR10A4,
MIR499A, CCR2, CD40, CYP2J2, F3, FBN1, GJA4, NR3C1, HMGB1, NPY, ABCB1, TFPI, MMRN1, APOM, CXCL16, NLRP3, MIR21, MIR223, ACTB, ADD1, APLNR, ALOX15, ABCC6, ARSD, BCHE,
FABP4, FLNA, GNB3, GP1BA, GPX1, ISL1, KNG1, LEPR, MPI, MYH6, NOTCH1, PON3, PPARD, S100A12, SELENBP1, HSPA14, CCHCR1, C20orf181, CERNA3, ADRA2B, ADRB2, AMPD1, ANGPT2, ATM, AVP,
VPS51, CAT, CBS, COL4A1, FCGR3A, GATA6, GC, HIF1A, IGF1, LRP6, MT-CO2, MUSK, PIK3CG, PPIA, PTX3, RAPSN, RBP4, SELL, SELPLG, SOD1, TNFRSF1B, TP53, YWHAZ, HAND1, NAMPT,
HPSE, KIF2C, ZFPM2, PLA2G15, FGF21, FOXP3, MLXIPL, ACSS2, ACE2, FLAD1, ACCS, SLCO6A1, PLB1, GSTK1, KIF28P, MTCO2P12, ADRB3, APOC1, FAS, BHMT, CA2, SLC25A20, CHI3L1, CPB2, CYP2B6,
CYP2C8, CYP11B2, CYP19A1, DBP, EGFR, EGR1, EPHX2, FABP2, FCGR3B, FSHMD1A, GATA2, GDF1, GLP1R, GSTM2, GUCY1A1, HGF, HLA-DRB1, HSPA1A, IFNA1, IFNA13, IL16, LCN2, LGALS2, LGALS3, MEFV,
MGP, NR3C2, MTTP, PIK3CA, PIK3CB, PIK3CD, PITX2, PPBP, PSMA6, PTH, S100B, SREBF1, TBX1, TNFSF4, UCP2, XRCC1, ZIC3, PLA2G10, APLN, ABCG1, HDAC9, PPARGC1A, POU2F3, GP6, UGT1A1,
HPSE2, CRELD1, FSD1, FSD1L, PSRC1, COPD, ENHO, MIR17, LOC102724560, ACTA2, ACTC1, ADA, ADAR, ADH1C, AHR, AHSG, ANXA2, APOA2, ARSA, BAX, BCL2, BMP2, C3, CASP1, CASQ2,
CD28, CD59, CLU, CNR1, CYP3A4, CYP4A11, CYP7A1, DPP4, DSCAM, RCAN1, ECE1, EPO, EPRS1, ETS2, FABP3, FCGR2A, FGFR4, FN1, GLUL, GPT, HLA-DQB1, HSPA1B, HTC2, TNC, LCAT,
LMNA, MC4R, MEF2C, MMP12, NFATC1, NFE2L2, NODAL, NOS2, P2RY1, PAPPA, ENPP1, PLTP, PROC, PTGS1, RARRES2, RFC1, S100A9, SLC5A2, SOD2, SPP1, SREBF2, TBX2, TBX3, TCN2, TERC,
NR2F2, TMSB4X, TNFRSF1A, TNNI3, AVSD1, KMT2D, KALRN, F2RL3, HAND2, NOS1AP, KLF2, TBC1D9, ANGPTL2, HEY2, DDAH2, SMUG1, IL37, C5AR2, GPR162, ADIPOR1, RNLS, JPH3, HAMP, NOD2, EHMT1,
IL33, NEXN, BTBD8, C1QTNF9, NANOS3, PEAR1, MIRLET7C, MIR143, MIR145, MIR149, MIR206, MIR23A, MIR34A, POTEF, NAT2, ACAT2, ACR, ADM, ADRB1, AGTR2, ANGPT1, APC, APEX1, ARG1, ASGR1,
B2M, BCL2A1, BGLAP, BMP4, BMPR1A, BMPR2, BRCA1, CAV1, CD69, CES1, CHD2, COMT, COX8A, CRH, CSF3, CTSS, CYP1A2, CYP2C9, CYP2E1, CYP3A5, DEFA1, DHCR7, NQO1, DNTT, EDNRA,
EGR3, EPAS1, EPHX1, ERCC1, ERCC2, ETS1, F2R, F10, F11, F13A1, FBN2, FOXO3, FLOT2, FXN, GABPA, GCK, GFAP, GJA5, GCLC, GSTP1, HSD11B1, HSPA2, HSPA4, IGF2, IGFBP3,
CCN1, IL2, IL4, IL5, IL15, INS, INSIG1, LAMP2, SMAD2, MBL2, MMP7, MMP8, MMP13, MT-CO1, MVK, NCAM1, NFKBIA, NHS, NNMT, NOS1, NPC1, NPPC, OGG1, SERPINB2, PCSK1,
PDE4D, SERPINF1, PGF, MAPK3, PTEN, RENBP, RFX1, ROS1, RXRA, S100A1, SCD, SCN5A, CCL21, CXCL5, CX3CL1, SFRP4, SHH, SI, SLC6A4, SOAT1, ST2, STAT3, TCP1, TFAP2B, TGFBR2,
THBS1, THBS2, TIMP1, TLR2, TNNT1, UBC, VCAM1, VEGFC, VIM, BEST1, CXCR4, CUBN, FCN3, SOCS1, IRS2, TNFSF14, TNFRSF6B, TNFRSF11A, PROM1, NR1I2, MGAM, SOCS3, SLC33A1, KLF4, NTN1,
BCAR1, CLOCK, PCLAF, MVP, SCO2, ABCB6, EBI3, CFDP1, SLCO1B1, NES, UTS2, ADAMTS13, ATXN2L, CD93, TAB2, DDAH1, GCA, POC1A, PLA2G2D, SETD2, IRX4, SAMD12, INSIG2, ARL15, FIGN,
QRSL1, MESP1, BTNL2, SLC2A9, STARD7, MRTFA, HOMEZ, TRIB3, MYL7, GAS5, GMCL1, GMCL2, AIDA, AGXT2, WNK1, SP6, SOX7, BUD13, TMEM170A, RBM45, KLF14, IL23R, DAB2IP, DAND5, IL27,
BRINP3, MALAT1, CIMT, MIR122, MIR130A, MIR142, MIR150, MIR210, MIR22, MIR31, MIR34B, MIR93, MIR378A, MIR423, HLP, PGR-AS1, TP53COR1, RN7SL263P, H3P10, ACACA, ACACB, ACADS, ACAT1, ACHE, ACP1,
ACP5, ACTG1, ACTN2, ACVR1, ADAM10, ADARB1, ADH1A, ADH1B, ADORA3, PARP1, ADRA2A, AP2A2, JAG1, AKT1, ALOX15B, ALPL, AMFR, AMH, ANXA1, APOC2, APOC4, APOD, FASLG, AQP5, AQP6,
BMAL1, STS, ASD1, ASIP, ASPA, SERPINC1, RERE, ATP2B2, ATP4B, ATP5PF, AZGP1, BMI1, BMP6, BSG, KLF5, C1QBP, C3AR1, CACNA1C, CALCA, CALCR, CALM1, CALM2, CALM3, CAMP, CAPG,
CASR, CD86, CD34, CD44, CD74, CDH2, CDH13, CEBPE, CECR, CEL, CHD1, CHD4, CHIT1, CKMT2, CMA1, CCR7, ACKR2, COL1A1, COL3A1, COL6A1, COMP, CORT, MAP3K8, CP, CPA3,
CPE, CPS1, CR1, CRIP1, CSF1, CSF2, CSRP1, CTF1, CTH, CTLA4, CTNNB1, CTRB1, CTSB, CTSD, CYBB, CYP1B1, CYP2C18, CYP2D6, CYP27A1, DARS1, DEFA3, DHFR, DMBT1, DNAH8, DNMT1,
DTNA, EBF1, LPAR1, EFNA5, EGF, ELANE, MARK2, ERCC5, EXTL3, EZH2, F8, F9, F12, FAAH, FABP1, FCAR, FCGR1A, FCGR1BP, FCGR2B, FCN2, FEN1, FGF2, FGG, FOXM1, FOXO1,
FOLH1, FOS, FRZB, FUT3, GAD1, GALNT3, GAPDH, GART, GAS6, GCG, GCH1, GDF2, GDF10, GGT1, B4GALT1, GH1, GHR, GJB2, GCLM, GLI1, GLI3, GOT2, GPER1, GRK4, GRK5,
GPX3, GRIK4, GSR, GSTA1, GUCA1B, GUK1, GUSB, HABP2, HAL, HAS2, HBG2, HDAC1, HHEX, HLA-DRB5, HLA-G, HMGB2, HMGA1, HNRNPA1, HOXA1, HOXC9, HPCAL1, HSPA5, HSPA8, HSPB1, HSPB2,
HSPE1, HSPG2, IRF8, ID2, IFNB1, IFNGR2, IGF1R, IGFBP1, IGFBP4, IGFBP7, IL1RAP, IL7, CXCR1, CXCR2, IL12B, IL15RA, TNFRSF9, ILK, IDO1, ING1, CXCL10, INSR, IRF3, IRF6, ITGA2,
ITGAM, ITPR1, JAK2, KLK1, KIF22, KRT8, LAG3, RPSA, LBP, LMAN1, LRP1, LRP2, LRPAP1, LSS, LTB, LTBP1, SMAD1, SMAD7, MAFD2, MAG, MAS1, CD46, ADAM11, MEOX2, MET,
MFGE8, CXCL9, MAP3K11, MMP14, MSRA, MT1B, MT2A, MTAP, MTHFD1, MYB, MYBPC3, MYD88, MYO6, NAGLU, NBL1, NUCLEOLIN, NDUFAB1, NDUFS2, NEUROD1, NPPA, NPPB, NPR3, NT5E, NTRK2, NTRK3,
NUCB2, NUP98, OGDH, OPA1, OPRM1, OSM, OTC, OXCT1, P4HB, PCSK6, PC, PCDH8, CDK18, PDE3B, PDGFA, SLC26A4, PF4V1, PFKL, SERPINA1, SERPINE2, PIGF, PIK3C2A, PKD1, PKP2, PLA2G5,
PLAGL1, PLAT, PLN, PLXNA1, PMAIP1, PNN, POR, POU5F1, PPIC, SRGN, PRKAA1, PRKCE, PRKCH, MAPK8, PRKY, PROS1, PSMD4, PSMD9, PTAFR, TAS2R38, PTPN11, PTPRA, PTPRC, PTPRN2, NECTIN1,
RAC1, RAF1, RASGRF2, RBL2, OPN1LW, RELA, RLN1, RPA1, RPN1, RYR2, RYR3, S100A8, SAA1, SCN7A, CCL17, CCL18, CCL19, CCL22, SELENOP, SRSF1, SRSF2, SFTPD, SGCD, SH3BGR, SLC2A3,
SLC8A1, SLC9A3, SLC12A3, SLC19A1, SMARCA2, SIGLEC1, SNRNP70, SOD3, SOX9, SPARC, SPG7, SPINK1, SRC, TRIM21, SSB, ST14, STAT5A, STAT5B, SULT1E1, STIM1, STK11, SUV39H1, SYK, SYT1, TAC1,
ADAM17, TADA2A, TAGLN, TCF15, MLX, TERF1, TERT, TFR2, LEFTY2, TGM2, THBS4, THPO, THRA, TIMP2, TIMP4, TLR3, TM7SF2, TNFAIP3, TPM1, TRAF3, TRAF5, TRAF6, TRPC3, TRPS1, TTR,
TNFRSF4, TYMS, SUMO1, UCP1, SCGB1A1, UMOD, KDM6A, VASP, VLDLR, WNT3, WNT5A, WNT11, GET1, CNBP, ZNF208, ZNF217, LRP8, BSND, SCG2, ST8SIA4, GHS, FGF23, MIA, MKKS, SMC1A,
USP9Y, AXIN2, SRPX, SOAT2, OFD1, MMP23B, ELP1, CYP4F2, APOL1, MADD, KCNK5, VAMP8, BECN1, GALNT4, TNFSF13, TNFSF10, CREG1, IL18R1, CES2, CCN4, KAT2B, ARHGEF7, EIF2B5, AP1S2, PHOX2B,
MBD2, HSPB3, HAP1, LDB2, TBX18, FCGR2C, SMC3, IL33R, XPR1, IL32, NREP, CD163, GLP2R, ENTREP1, ABCG2, QKI, ATG5, ADAMTS4, ADAMTS1, TBPL1, CHD1L, PRORP, PCDHA9, RAPGEF5, TMEM94,
BMS1, ELMO1, SRGAP3, MFN2, MAFB, FGF19, THOC1, RCE1, AKT3, PARP2, IL18BP, ATP6AP2, LPCAT3, SORBS3, RNF41, TSHZ1, MPHOSPH6, MPZL2, AKR1A1, NOD1, DLC1, YAP1, EIF3M, CAP1, ANP32B,
MRPL28, ERLIN1, MYL12A, TXNIP, POSTN, LEFTY1, CXCR6, EBP, CERS1, ARPP21, NEU3, NPFFR2, SUB1, KCNQ1OT1, ESM1, WDR5, HNRNPUL1, BTN2A1, PTPRT, CAPN10, WDHD1, SLC2A6, MLXIP, SCAP, DAAM1,
PALLD, KDM1A, MON2, GPD1L, ABRAXAS2, PMPCA, DICER1, SIRT4, SIRT3, NUP188, ARL2BP, PDSS1, BHMT2, IL17RA, LMOD1, ARIH1, NIPBL, SOSTDC1, APPL1, TES, PTPN22, KLHL3, GREM1, HAVCR1, FETUB,
FOXP1, B3GAT1, DKK3, PALD1, AGO2, PDCD4, FLVCR1, KLF15, NXT1, MYLIP, CTNNA3, SENP1, PADI1, A1CF, EHD3, ZBTB21, DUOX2, NOX4, IL22, AK3, F11R, SOST, ASCC1, CPA4, CLEC1B,
TLR7, TLR8, WNT16, ISYNA1, SIRT6, IL23A, NBAS, RTRAF, CES1P1, GHRL, RTEL1, ADA2, IL17D, HDL3, STX18, DUOX1, RIPK4, TREM1, DGCR8, DLL4, TET2, BCOR, CASZ1, MTARC2, NADSYN1,
RCBTB1, FBXW7, IMPACT, YOD1, CAMK2N1, PARL, ITLN1, OSGEP, KDM3A, SELENOS, ANGPTL8, CFC1, MAP3K7CL, MEPE, PRDM10, ACKR3, KMT5AP1, VANGL2, AICDA, AS3MT, NLN, KIDINS220, XPO5, MIB1, RNF213,
SENP2, BACH2, CPAT1, RNF123, HEATR6, CDH23, CENPK, CRLF2, KIF9, LMBR1, NFKBIZ, DCLRE1C, NDST4, GORASP1, PDIA2, C12orf43, METRN, IRX1, NOX5, SLC52A2, SAP130, ADIPOR2, SAP30L, AGBL2, STN1,
ZNF606, PDGFD, ADAM33, PNPLA3, CD276, COL18A1, SETD7, ST6GALNAC5, SESN2, CRISPLD1, ZNF484, ESYT3, ROPN1L, TMPRSS13, ARID5B, SARNP, MAP1LC3A, KIF2B, CNDP1, AOPEP, DOCK7, TSLP, MCFD2, TBL1Y, NLRP12,
TIMD4, INTS4, NAF1, MUC16, OPN4, MYL12B, IL17F, TMEM54, C1QTNF1, C1QTNF3, TNFRSF13C, LRRC3B, CMTM5, CYP2R1, DNAAF1, EARS2, OSR1, TAMM41, NKX2-6, DGKK, GATA5, CACUL1, SERPINA12, PWAR1, NRG4,
IL34, LYPD4, PTPRVP, ERFE, SLC7A13, SPAAR, C16orf82, ASXL1, RMST, ZNF627, DLEU7, SEMA3D, SPESP1, ASPM, TAS2R50, IFNL3, LINC00841, KANSL1, METRNL, TREML4, XKR6, SCAI, MMAB, SERPINA9, GPIHBP1,
HCAR2, GOLGA6A, LCE1A, IRF2BP2, SUMO4, C1QTNF12, C1QL3, MIRLET7I, MIR132, MIR18A, MIR182, MIR184, MIR197, MIR19A, MIR19B1, MIR20A, MIR208A, MIR214, MIR221, MIR224, MIR23B, MIR25, MIR29C, MIR30C1, MIR30C2,
MIR32, MIR96, MDD1, OR13G1, MIR367, MIR361, MIR429, MIR433, HNP1, MIR146B, MIR503, MIR483, MIR484, POU5F1P3, POU5F1P4, GGTLC5P, MIR421, MIR570, MIR574, MIR592, GGTLC3, DEFA1B, GGT2P, GGTLC4P, MIR765,
HOTAIR, ZGLP1, MIR873, MIR365A, KLLN, AFA1, MIR1233-1, HOTTIP, MIR4271, MIR2909, MIR3664, LINC01672, COMMD3-BMI1, MICOS10-NBL1, MIR4513, HIF1A-AS2, COX10-DT, IFNG-AS1, APOA1-AS, H19-ICR, SKAP1-AS2, LOC109280161, LINC02605, H3P9, H3P40
